Organism: Drosophila melanogaster
Source: Alliance of Genome Resources disease annotations
Evidence codes: IEA electronic annotation

Associated genes (1):
- Stat92E (Signal-transducer and activator of transcription protein at 92E): implicated via orthology, IEA based on STAT5B (Hsa), stat5a (Dre)

Disease: growth hormone insensitivity syndrome with immune dysregulation 1
A syndrome that is characterized by short stature due to insensitivity to growth hormone and that has material basis in homozygous mutation in the STAT5B gene on chromosome 17q21.
Identifier: DOID:0080836
Synonyms: GHISID1; growth hormone insensitivity due to postreceptor defect; growth hormone insensitivity syndrome with immune dysregulation 1, autosomal recessive; growth hormone insensitivity with immune dysregulation 1; growth hormone insensitivity with immune dysregulation 1, autosomal recessive; growth hormone insensitivity with immunodeficiency
Parent terms: is a autosomal recessive disease; is a Growth Hormone Insensitivity with Immune Dysregulation
